GO term: receptor-mediated endocytosis
Species: Sus scrofa
Database: Gene Ontology annotations
Description: An endocytosis process in which cell surface receptors ensure specificity of transport. A specific receptor on the cell surface binds tightly to the extracellular macromolecule (the ligand) that it recognizes; the plasma-membrane region containing the receptor-ligand complex then undergoes endocytosis, forming a transport vesicle containing the receptor-ligand complex and excluding most other plasma-membrane proteins. Receptor-mediated endocytosis generally occurs via clathrin-coated pits and vesicles.
Identifier: GO:0006898
Synonyms: receptor mediated endocytosis
Parent terms: is a endocytosis; is a vesicle-mediated transport
Child terms with annotated genes: receptor-mediated endocytosis of virus by host cell (6); receptor internalization (37); clathrin-dependent endocytosis (29); receptor-mediated endocytosis involved in cholesterol transport (2); endocytic iron import into cell (2)
Aspect: biological process
Evidence codes: IBA biological aspect of ancestor; IEA electronic annotation; IGI genetic interaction; ISS sequence or structural similarity

Genes annotated directly (5):
- LRP2 (LDL receptor related protein 2): involved in, IGI with UniProtKB:P10909 (has input UniProtKB:P05067-PRO_0000000093) PMID:9228033; IEA; ISS
- CLN3 (CLN3 lysosomal/endosomal transmembrane protein, battenin): involved in, IBA; IEA
- PLA2R1 (phospholipase A2 receptor 1): involved in, IBA; IEA
- MRC1 (mannose receptor C-type 1): involved in, IBA; IEA
- ADRB2 (adrenoceptor beta 2): involved in, IEA; ISS

Genes annotated directly: involved in, IBA (14):
- AMN (amnion associated transmembrane protein)
- AP1B1 (adaptor related protein complex 1 subunit beta 1)
- CLTC (clathrin heavy chain)
- DAB2 (DAB adaptor protein 2)
- DNAJC13 (DnaJ heat shock protein family (Hsp40) member C13)
- FCER2 (Fc epsilon receptor II)
- LDLRAD3 (low density lipoprotein receptor class A domain containing 3)
- LMBR1L (limb development membrane protein 1 like)
- LOC100511343 (platelet glycoprotein 4)
- LOC100524773
- LY75 (lymphocyte antigen 75)
- MRC2 (mannose receptor C-type 2)
- RALBP1 (ralA binding protein 1)
- SCARB2 (scavenger receptor class B member 2)

Genes annotated directly: involved in, IEA (25):
- APOE (apolipoprotein E)
- ARRB1 (arrestin beta 1)
- ASGR1 (asialoglycoprotein receptor 1)
- CXCL16 (C-X-C motif chemokine ligand 16)
- DNM1 (dynamin 1)
- DNM2 (dynamin 2)
- GAK (cyclin G associated kinase)
- HFE (homeostatic iron regulator)
- HIP1R (huntingtin interacting protein 1 related)
- HMMR (hyaluronan mediated motility receptor)
- LDLRAP1 (low density lipoprotein receptor adaptor protein 1)
- LRP1B (LDL receptor related protein 1B)
- LYVE1 (lymphatic vessel endothelial hyaluronan receptor 1)
- MICALL1 (MICAL like 1)
- MSR1 (macrophage scavenger receptor 1)
- PLXNB2 (plexin B2)
- RAB15 (RAB15, member RAS oncogene family)
- RAB9A (RAB9A, member RAS oncogene family)
- RAB9B (RAB9B, member RAS oncogene family)
- SDC1 (syndecan 1)
- SNX9 (sorting nexin 9)
- TFR2 (transferrin receptor 2)
- TFRC (transferrin receptor)
- TMEM108 (transmembrane protein 108)
- VLDLR (very low density lipoprotein receptor)

Further genes annotated to more specific terms (63):
FCHO2 RAMP2 AP2A2 RAMP3 SNAP91 INPP5F GRK3 MYO6 EPN1 PIKFYVE AP2B1 LDLR SAG ARHGEF37 PICALM ITGB1 CALCRL EPN3 ITGB2 TPCN2 FCER1G ADM EPS15 FCHSD2 SCYL2
GRK2 CAV1 AP2A1 SGIP1 ACKR3 SNCA SIGLEC1 CTSL SYK CAV2 DNAJC6 A0A287AA37 FCHO1 RALA LMBRD1 CXCL8 PPP1R21 AP3M1 STON2 ARRB2 CLTA RAMP1 ITSN1 ENTHD1 SNX1
CALY CD81 RALB LOC102165807 SLC9B2 GPR107 AP2M1 AP2S1 NEDD4 HSPA8 DRD3 CD9 RAB5A
